prostaglandin-E synthase activity
Macaca mulatta, Gene Ontology annotations

Catalysis of the reaction: prostaglandin H(2) = prostaglandin E(2).

Identifier: GO:0050220
Parent terms: is a intramolecular oxidoreductase activity
Aspect: molecular function
Evidence codes: IBA biological aspect of ancestor; IEA electronic annotation

Genes annotated directly (5):
- A0A1D5QRA2: enables, IBA; IEA
- LOC712203: enables, IEA
- PTGES (prostaglandin E synthase): enables, IBA; IEA
- PTGES2 (prostaglandin E synthase 2): enables, IEA; IBA
- PTGES3 (prostaglandin E synthase 3): enables, IEA; IBA
